monoatomic ion channel activity
Macaca mulatta, Gene Ontology annotations

Enables the facilitated diffusion of a monoatomic ion (by an energy-independent process) by passage through a transmembrane aqueous pore or channel without evidence for a carrier-mediated mechanism. May be either selective (it enables passage of a specific ion only) or non-selective (it enables passage of two or more ions of same charge but different size).

Identifier: GO:0005216
Parent terms: is a monoatomic ion transmembrane transporter activity; is a channel activity
Child terms with annotated genes: voltage-gated monoatomic ion channel activity (164); monoatomic anion channel activity (86); monoatomic cation channel activity (321); mechanosensitive monoatomic ion channel activity (17); ligand-gated monoatomic ion channel activity (176); temperature-gated ion channel activity (2)
Aspect: molecular function
Evidence codes: IEA electronic annotation

Genes annotated directly: enables, IEA (182):
SCN2A, GABRR1, GRIK3, CHRNA10, GRIA4, KCNG4, CALHM5, KCNA5, CNGA3, KCNU1, CACNA1F, P2RX2, GRIA3, HTR3B, CACNA1E, CHRNG, GLRA3, KCNG2, CACNA1B, TRPV6, CATSPER2, KCNA10, CACNA1D, KCND1, TRPV3,
CHRNA7, TRPA1, CNGA2, A0A1D5QXE5, KCNC2, KCNA6, SCN9A, CNGA1, CHRNA6, GABRR2, GABRR3, CATSPER4, KCNA7, KCNC4, GABRG1, CATSPER3, CACNA1I, KCNK3, RYR2, GRIN2D, GRIN2C, TRPM7, KCNB2, SCN4A, KCNV1,
CHRNB4, GABRA5, GLRA4, GABRB2, GABRA2, HCN1, P2RX7, GABRG3, TRPV4, CNGB3, TRPV2, GABRD, KCND3, KCNH4, KCNF1, SCN8A, KCNH6, TRPV5, CHRNA3, KCNS1, KCND2, CHRNB3, HTR3C, GRIK5, CHRNA9,
SCN3A, TRPV1, ITPR3, TRPM8, KCNV2, KCNA4, NALCN, GRIN3B, KCNQ1, CACNA1G, SCNN1G, KCNMA1, GRIK4, KCNH7, GABRA4, KCNQ2, GRIN3A, KCNH8, CNGA4, GRIN2B, CHRNB1, CHRNA1, KCNH1, P2RX4, GABRA6,
GRIA1, ZACN, TRPM2, CHRNA2, ZNF319, ITPR1, GJC1, HTR3E, KCNH2, HCN3, P2RX6, GRID1, SCN1A, KCNQ5, ITPR2, GABRP, HVCN1, CACNA1S, TRPM4, HCN2, CHRNB2, CHRNA5, P2RX1, SLC9C1, GLRA2,
KCNA2, HTR3A, GRID2, SCN10A, CACNA1H, GRIK2, TRPM6, LOC719678, RYR3, HCN4, KCNB1, TRPM3, GLRB, CHRND, KCNA1, KCNQ4, CACNA1A, CHRNA4, KCNC3, P2RX3, KCNG3, KCNS3, GABRE, GRIN1, KCNC1,
P2RX5, SCN11A, KCNG1, GRIN2A, TRPC5, GABRA1, GRIK1, GLRA1, CACNA1C, KCNH3, GABRQ, GABRB1, TPCN2, KCNS2, TRPC6, SCN5A, TMEM266, TRPC4, GABRG2, TPCN1, GABRA3, CHRNE, CATSPER1, TRPM1, GABRB3,
KCNA3, GRIA2, KCNH5, GJD3, KCNQ3, RYR1, TRPM5

Further genes annotated to more specific terms (236):
A0A1D5QMD2, A0A5F7ZJD3, A0A5F7ZTZ8, A0A5F8AJS7, ABCC8, ABCC9, ANO1, ANO10, ANO3, ANO4, ANO5, ANO6, ANO7, ANO8, ANXA6, AQP6, ASIC1, ASIC2, ASIC3, ASIC4, ASIC5, ATP5F1A, ATP5F1B, ATP5F1C, ATP5F1D,
ATP5F1E, ATP5ME, ATP5MG, ATP5PB, ATP5PD, ATP5PF, ATP6, ATP8, BEST1, BEST2, BEST3, BEST4, BNIP1, BSND, CACHD1, CACNA2D1, CACNA2D2, CACNA2D3, CACNA2D4, CACNB1, CACNB2, CACNB3, CACNB4, CACNG1, CACNG2,
CACNG3, CACNG4, CACNG5, CACNG7, CACNG8, CALHM1, CALHM2, CALHM3, CALHM4, CCDC51, CFTR, CHGB, CLCA1, CLCA2, CLCA4, CLCC1, CLCN1, CLCN2, CLCN3, CLCN4, CLCN5, CLCN6, CLCN7, CLCNKB, CLIC1,
CLIC2, CLIC3, CLIC4, CLIC6, DONSON, F6ZYK2, F7ALL9, F7GMK9, FAIM2, GHITM, GPR89A, GRM7, HUS1, KCNAB1, KCNAB2, KCNAB3, KCNE3, KCNE4, KCNE5, KCNIP2, KCNJ1, KCNJ10, KCNJ11, KCNJ12, KCNJ13,
KCNJ14, KCNJ15, KCNJ16, KCNJ2, KCNJ3, KCNJ4, KCNJ5, KCNJ6, KCNJ8, KCNJ9, KCNK1, KCNK10, KCNK12, KCNK13, KCNK16, KCNK17, KCNK18, KCNK2, KCNK4, KCNK5, KCNK6, KCNK7, KCNK9, KCNMB1, KCNMB2,
KCNMB3, KCNMB4, KCNN1, KCNN2, KCNN3, KCNN4, KCNT1, KCNT2, LOC100425888, LOC114669859, LOC699117, LOC703259, LOC708234, LOC715292, LRRC26, LRRC38, LRRC52, LRRC55, LRRC8A, LRRC8B, LRRC8C, LRRC8D, LRRC8E, MCOLN1, MCOLN2,
MCOLN3, MCU, MFSD8, MRPS6, NOX5, OCA2, OPRM1, ORAI1, ORAI2, ORAI3, OTOP1, OTOP2, OTOP3, PACC1, PANX1, PANX3, PIEZO1, PIEZO2, PKD1, PKD1L3, PKD2, PKD2L1, PKDREJ, PSEN1, SCN2B,
SCN3B, SCN4B, SCNN1A, SCNN1B, SCNN1D, SEC61A1, SLC17A3, SLC17A7, SLC1A1, SLC1A4, SLC24A1, SLC24A2, SLC24A3, SLC24A4, SLC24A5, SLC26A11, SLC26A7, SLC26A8, SLC26A9, SLC4A11, SLC6A4, SLC7A11, SNAP25, STIM2, STING1,
TMBIM1, TMBIM4, TMBIM6, TMC1, TMC2, TMC3, TMC4, TMC5, TMC6, TMC7, TMC8, TMCO1, TMEM150C, TMEM175, TMEM37, TMEM38A, TMEM38B, TMEM43, TMEM63A, TMEM63B, TMEM63C, TMEM87A, TRAPPC1, TRPC1, TRPC2,
TRPC3, TRPC7, TSPOAP1, TTYH1, TTYH2, TTYH3, UNC80, VDAC1, VDAC2, VDAC3, VWF
